GO0008143 poly a rna binding
Mus musculus, miEAA, miRWalk GO mature

microRNAs (8):
mmu-let-7b-5p mmu-mir-132 mmu-miR-132-3p mmu-miR-149-5p mmu-miR-181a-5p mmu-miR-324-3p mmu-miR-425-5p mmu-miR-9-5p
